Gene list: mitochondrial part
Species: Homo sapiens
Database: Harmonizome dataset COMPARTMENTS Text-mining Protein Localization Evidence Scores
Description: Any constituent part of a mitochondrion, a semiautonomous, self replicating organelle that occurs in varying numbers, shapes, and sizes in the cytoplasm of virtually all eukaryotic cells. It is notably the site of tissue respiration. (Gene Ontology, GO_0044429)
Set type: cellular component
Association: protein-cellular component associations from automated text-mining of biomedical literature
Measurement: association by text-mining

Genes (1992):
BAX, CASP3, CASP9, TFAM, BCL2L1, ANXA5, CASP8, SOD2, POLG, AIFM1, CS, UCP2, PPIF, MT-ATP8, TP53, PARP1, CAT, STAR, VDAC1, DIABLO, HK1, TWNK, BCL2, AKT1, HVCN1,
MFN2, EMP2, UCP1, ENDOG, DNAH8, DECR1, VIM, TOMM40, UCP3, ADSS2, HPRT1, TIMM23, GPX1, NDUFA1, TOMM20, GPX4, INS, NPTX2, GPX5, UCN, DGUOK, TNFSF10, COX4I1, GJB2, MDH2,
XIAP, NDC1, MFN1, IMPDH1, ACO2, TSPO, MDH1, MAOB, NRF1, BCL2L11, DNM1L, PPARG, NT5E, FXN, IMMT, COX6CP4, HSPA4, TYMP, JUN, HK2, OPA1, OGG1, OTC, CHCHD4, FASLG,
OGDH, TIMM44, APAF1, SURF1, PNP, VDAC2, ATP5PO, MAOA, MAPK8, UQCRFS1, MTERF1, PPARGC1A, ATIC, MGAM, DNTT, TFB2M, DHFR, HSPD1, RRM2B, SIRT1, TNF, SDHC, MPV17, PHB1, HTRA2,
SLC26A4, POLG2, POLRMT, CYP2E1, SDHD, SSBP1, GFER, SLC25A27, ADK, HMOX1, IDH2, CYB5A, GOT2, DHODH, NDUFA5, SLC25A4, IMPDH2, BCKDK, TIMM9, TIMM22, BIRC5, GOT1, SUCLA2, RAG1, FADD,
SDHB, SCO2, GAPDH, PTGS1, TIMM10, TAFAZZIN, BNIP3, VDAC3, CISD1, SIRT3, DNAJC19, TFB1M, GLS2, APRT, TIMM17A, DDIT3, TIMM8A, GSR, GLS, CKM, CASP2, NOS3, CKMT2, FECH, ALB,
TIMM50, FAM20C, MTOR, CKMT1B, OPA3, AFG3L2, NNT, AMPD3, TK2, ADA, CARD17P, GMPR2, MAVS, BECN1, FDX1, SCO1, COQ2, AMPD1, SAMM50, PLA2G1B, PPAT, CRYZ, TOMM7, NT5C2, PKM,
FCF1, CD4, DBI, SUCLG1, PKLR, POMC, HCCS, SDHA, MFF, OAT, TOP1, PC, DCK, MTCH2, PINK1, COX17, ARHGAP21, NME4, PARL, COX10, TXN, ADSL, PAM16, CRAT, PHB2,
EDNRB, MTHFD1L, ETFDH, GSK3B, GMPS, DLD, CASP6, CCND1, RPS3, NDUFS2, TIMM13, PRDX5, CCNB1, BID, IMPA1, CDKN1A, SUMF2, SPG7, SLC25A20, COX5A, CTNNA2, SCAI, PFKM, TOMM5, PYGM,
SLC25A6, HSD3B1, CPT2, CASP7, PTEN, LONP1, NDUFA13, GSTA4, HIF1A, BCS1L, GSTA1, GJB3, GDAP1, HSP90AA1, CPT1A, GCG, STAT3, GART, MUTYH, PYGB, PYGL, GSTA3, GSTA2, LIG3, HADHA,
PISD, COX11, TRMU, GNB1, NQO1, TOP1MT, NDUFS3, TMEM70, NDUFS7, ESR1, NDUFS4, PPARA, COX5B, MRPS7, NME3, GCK, BIRC2, WFS1, CFAP410, NOX4, COQ9, CKMT1A, ALDH2, PTGS2, PPOX,
CDSN, SRY, LETM1, CREB1, HADH, SPPL2C, GK, NDUFV1, ITPA, IDH1, IMMP2L, CDC25C, TST, SLC25A14, PARK7, SLC25A10, MICU1, PRDX3, HSPE1, STAB2, MRPL12, ELANE, KMO, HTT, CDK2,
BDH1, LRPPRC, NME2, IGF1, SUOX, UNG, CPS1, DENR, BNIP3L, LCLAT1, CYB5B, G6PD, COXFA4, DAP3, TNFRSF1A, BAD, AK3, PLSCR3, AK1, NDUFS1, PDSS2, TNFRSF10B, DMGDH, CDK4, DDX21,
CHCHD3, RHBDL1, IL6, TOP3A, TYMS, MB, GCLC, GABPB1, PRKN, NDUFS8, UQCRB, GPD2, CBS, SLC7A11, SYNJ2BP, CSN1S1, NDUFA9, CYP2B6, ATP4A, FIS1, MRPS12, EEF1A1, H2AX, AMELY, APOE,
SLC25A3, NFE2L2, GJB6, EIF2AK3, ABCB10, ATP12A, HSPA9, AMPD2, ESRRA, CASP10, CALM2, GSTM2, CKB, LDHA, SLC25A19, ACTG1, CALM3, SLC25A31, CALM1, ACTB, RIGI, SARDH, COX18, CAST, AK2,
ACADVL, KNG1, ABCB8, GZMB, PDHA1, DNM1, RHOD, NDUFV2, CLEC3A, LEP, MTIF3, YME1L1, AMELX, LDB3, ROMO1, NGF, BRAP, UQCRC2, MAPT, TXN2, GLRX2, TKFC, C1QBP, CLEC2B, COX15,
ATG5, PPIG, SRC, TK1, PGS1, GFM1, IPO7, MIPEP, OMA1, CLEC10A, PNPT1, MSH2, SIRT5, IL3, PRSS3, BMF, HDAC9, TOB1, CYP11A1, BIRC3, MRS2, PRORP, APP, COX8A, HAX1,
MAP4, STC1, LRRK2, HLA-DQA1, UQCRC1, RPS12, MAPK3, MARCHF5, UQCRQ, HRAS, GJA1, MTHFD1, MAP2, STOML2, COQ3, NDUFB8, ATP5IF1, ITPR1, MTRF1L, ALPG, ACAA1, SLC25A24, FH, ALPL, AKR1B1,
ALPP, PUS1, UQCR10, RNASEH2A, TCEA1, TRMT10C, MRPL11, VEGFA, ANOS1, IMMP1L, CTSB, GPI, IL1B, KRAS, AQP8, NDUFB6, SIM1, MTPAP, MAPK14, FOXM1, ATF4, NOS2, TH, ATAD3A, CYP11B2,
C19orf12, TGFB1, HGS, XDH, SYPL1, SIRT4, GLRX5, FTH1, SLC8A1, RGMB, ZFY, KGD4, PRODH, IPO13, RHOT1, CASP4, TTC19, BBC3, PCNA, EGFR, MSRA, PIF1, FTL, ABCB7, MGST1,
NDUFS6, EEF1A1P6, ABCB6, SLC25A37, SLC8B1, GPAM, PTCD3, CHKB, MMD, GMPR, ITPR3, IRS1, ABCC8, NT5C1A, ODC1, RPS14, MTIF2, COX6C, FES, BCHE, BDH2, SLC25A23, XPNPEP1, ATM, NDUFA11,
COQ7, ALAS1, TDP1, LCK, COQ4, EXOG, TPI1, DBT, ATP11A, RYR1, SLC25A15, COX7A1, MTRFR, NDUFAF2, SERAC1, CLPP, VCL, SDHAF1, MPO, PRRC2A, CABIN1, PTCD1, ECI2, ISCU, ACHE,
CDK6, PTPA, BDNF, CTSS, CYCS, CYC1, SLC2A1, MAP1LC3B, INSR, DLST, CMC1, ETHE1, TOMM22, YARS2, ERAL1, NFKBIA, COX6A1, ACAA2, NECTIN1, ACLY, ACE, HLA-C, CDKN2A, BCL2L2, NDUFAF1,
F2, ACP3, FGF21, SLC25A11, AKT2, GLUL, MRPS22, CD36, MTX2, SLC25A25, GSTM1, CDK1, GSTT4, FN1, CD34, IGF1R, PLA2G6, MDM2, BPGM, SLC25A40, TNFRSF10A, GSTT1, GLB1, PGK1, CTU2,
GABPA, MTRF1, LARS1, DUS3L, FASN, AVPR2, RARS2, NDUFAF5, INSC, TENT4A, SREBF1, POLI, NR3C1, CERT1, MRM1, ATF6, MC1R, RAG2, DHX9, PPARGC1B, KCNJ11, MGME1, MALSU1, GDA, LDHB,
CPT1C, NDUFA8, PTS, SCP2, NOX1, MRM3, NPR1, BOC, ELAC2, RIDA, PPRC1, SDHAF2, MRM2, TERT, IL2, FKBP9, TMEM126A, GADD45A, PRELID1, MTO1, DNAJC15, GUCY2C, AHCY, NLRP3, RPS6KB1,
LIPE, KCNMA1, LIG1, AACS, HTR2A, MTHFR, SIRT2, MRPL58, ZHX2, TEAD2, KLHL17, XBP1, ALKBH7, FKBP6, KYAT1, SCARB2, RMND1, FKBP7, FKBP3, TIMM17B, ABCB1, ALAS2, CDH1, TOMM70, ATP5PF,
GCLM, SHMT2, ATG7, SIRT7, RHO, MLX, MMP9, SLC25A38, FLAD1, TMEM132D, LAP3, SLC29A1, SFXN3, SCCPDH, OTOF, IDH3B, MX2, SCARB1, CIDEC, ICAM1, ZFX, CFD, ACBD3, RPS11, FKBP8,
RNF123, GCDH, PPIA, HRK, LCP2, ADH4, JAK2, BRCA1, CFLAR, KCNA5, DTYMK, GATB, G6PC1, GIMAP5, LIG4, HSPA5, TLR9, DMD, ATG12, ABL1, CTU1, PNPLA2, ACO1, MTX1, HSD17B10,
KCNJ8, KIFAP3, IGLV2-8, ACSL1, NFS1, SLC25A41, SLC25A22, ECI1, MXD3, PGLS, MYC, DDT, RNASEH1, MTHFD2L, ACAT1, BOLA3, JAG2, C1D, NEIL1, C1QTNF6, NTHL1, RPS13, AARS1, TMBIM6, AK5,
NDUFAF6, MYH6, ITGA2, FOS, DUOX2, POR, ATP5PD, GZMK, ACSS2, COX6B1, MRPS33, HAGH, TUFM, FST, AUH, NPS, HINT2, PMPCB, ABCG2, PFKFB3, SLC25A1, MT1A, NPPA, OSBP, UPP1,
NME6, ADH1B, APOLD1, TGM2, HNF1A, RAC3, MRPL37, DUSP18, SMUG1, FKBP10, TF, RAC1, CDA, CHDH, MCU, TIMMDC1, PSEN2, GADD45GIP1, SQSTM1, FKBP5, CLPB, COX7A2, AGK, FKBP2, TRAP1,
APOOL, PRNP, GDF15, GLO1, ACOT12, DARS2, SLC25A47, PLEKHF1, CHCHD1, ASS1, MCL1, ADO, RB1, MPI, MYH14, BCKDHB, GLUD1, COX19, LDHAL6A, APEX2, NEU4, SIRT6, SFXN1, NFU1, CA2,
TOMM34, IGKV1-17, MRPS27, MOCOS, CCL16, OXA1L, FGF2, PTCD2, NUDT1, CNR1, RPTOR, SLC25A12, STAT1, HSP90B1, FOXP2, CDKN1B, NDUFA10, PGM2L1, NLRX1, EIF4EBP1, GNRH1, LYRM7, IGF2BP2, AR, ATP5F1A,
GPX3, AKAP1, GLDC, ITGAM, BCL2L10, MYOC, ESR2, RECQL4, MRPS16, NOTCH3, IGF2, SHMT1, CD40, CD248, MRPL43, RPS19, TXNRD1, STK11, NDUFS5, MLYCD, ACAD9, RDH13, WEE1, ERBB2, NAA35,
GOLPH3, SLC25A42, AARS2, LOX, INPP1, COMT, CYBB, G6PC3, TLR4, GRM4, VARS1, KARS1, PRSS50, SLC25A13, DNAJB1, CHEK1, ASB9, DNMT3B, ACOT2, YARS1, APPL1, CRLS1, HM13, PLS3, PTH,
GSTP1, SARS1, IVD, PAPSS1, MAP3K5, NDUFB3, SLC25A21, FABP3, CCL1, ACADS, PGR, UBIAD1, NGB, ATPAF2, PRIM1, CSF2, TFRC, MT2A, CPOX, ATAD3C, OXCT1, HSF1, MAP2K4, FDXR, DNASE1,
FSIP1, MSH6, IARS1, HLA-DPB1, BAK1, ATP5PB, SLC25A33, NDUFC2, SIGLEC8, SLIRP, ALDH4A1, USP30, FLT1, PDK2, IFNA1, NADK, EDN1, LYRM1, CD38, CISD2, PYCR1, HIGD1A, NSUN4, TP53AIP1, GLRX,
IFNB1, DCAF12, COX20, HMGCR, MTG1, NRAS, FOXRED1, SUPV3L1, FEV, SOCS2, PRF1, FBXL4, MIXL1, HIBCH, PID1, ITK, CMPK1, ATXN3, CORT, IRF3, TAP1, GATA4, UST, GSTK1, STPG1,
ADPRS, CTSD, SP6, LHCGR, FGA, DUOX1, COQ6, OPTN, RIPK1, ZNF410, IKBKB, CFH, ELP1, SELENOH, PDCD5, CYP2C9, NOTCH4, PSEN1, FSHR, SLC25A32, MRPL40, NDUFB7, CYP1A1, HMGB1, CYP2D7,
CTRL, KIF5B, RAD52, STYK1, NUBPL, LRBA, MTR, NCAM1, CDR2, VCP, REV3L, HNRNPK, NME1, NDUFAF3, NDUFAF4, APOO, DNAJC11, VPS39, TEX2, MRPL47, CD74, PDZD8, CHCHD10, ESYT2, COA5,
STOM, MRPS24, PRPS2, ETF1, COX16, BPIFA1, PRPS1, SELENOS, ANKS3, CHCHD6, MTFMT, COX6B2, RBM41, AAAS, MCCC1, MRPS5, MPV17L2, ANKS6, MRPL18, NARS1, NOA1, NDUFB1, ATP5F1E, SLC7A14, VSX2,
MIR210, SLC5A3, HSD3B2, MICOS10, TEC, RPS2, CDS1, IGLL5, RPL10, SNX9, MRPL16, STARD4, COG8, MRPL53, RPS21, SLURP1, HSP90AB1, TIMM23B, SORD, USP16, SLC29A2, RPS16, HIBADH, PURG, COX4I2,
HMBS, PIP5KL1, COA6, ATP4B, FASTKD3, RBKS, FASTKD1, CDK19, TNS1, COX8C, PDHX, BPI, TPM2, RTN4IP1, PSG3, CTPS1, MRPS10, UQCR11, PIP5K1B, ERCC2, F13B, PIP5K1A, ALDH6A1, NT5C3A, RPS5,
PPM1K, MRPL41, KLHL27, MTARC1, XRCC1, PLTP, ADCK2, MRPS11, FASTKD2, COQ8B, GPAT2, NDUFA7, HES2, THBD, CDK11A, MRPL10, MRPL42, MRPS34, MRPL55, PAICS, NADK2, KSR1, TPMT, MBP, COA3,
MTCH1, SULT4A1, CACTIN, BIK, MLH1, MRPL34, MRPS9, HERC2, PPA2, CHURC1, RPF2, MRPS14, COA7, GZMH, SLC25A2, ST6GALNAC1, LARS2, MTARC2, TAS1R1, MCAT, PDYN, IGFL2, PPY2P, PABPC5, MCTP1,
MRPL48, PFAS, CYB5R3, GGN, MTERF3, NCR2, GDF5, RBP3, SERINC2, PHETA1, SOX13, TRPC4AP, EYA1, MRPS15, SERINC1, AOX1, MRTO4, MRPL38, EXO1, POU3F4, ACSM4, METAP1D, MRPL27, EDDM3B, MRPL28,
SIX1, CYP24A1, MRPS30, GRK6, DDX47, NDUFC1, LINC00207, TRBJ2-5, RNF14, SLC27A1, OLFML3, CRLF1, RPS15, RBBP9, DNAJA3, SLC22A4, TACO1, METTL17, PGAM2, PMPCA, C1QL3, SRBD1, ATP6V1D, MPIG6B, GNAT3,
AIFM2, AGA, POLH, WDR36, BLVRA, STARD6, OSGEPL1, DNAJC24, DCDC1, LAMTOR5, TEFM, TMPRSS13, IGF2BP1, UMPS, SUCLG2, AFDN, TRMT61B, LETM2, DNASE1L1, NDUFA6, SACS, ATAD1, FEN1, CELSR3, CALCR,
ZDHHC8, BAHCC1, COL6A1, MTERF2, VIRMA, ADORA1, PPP1R8, LATS1, FPR3, PHKA2, SLC25A43, FBF1, TMEM127, POU5F1, MTRR, CDH2, POMP, PNKP, NDUFB9, HOGA1, DAZ2, RPP14, RPL5, DAZ1, CETP,
NR5A1, ERI1, OSBPL3, MYO9B, DHFR2, GRSF1, TBC1D10C, IRF2BP1, CHRDL2, KRTAP1-3, CHML, SYNGAP1, RPF1, TMEM11, MRPL2, SNPH, UCHL3, HLA-DRB1, LRCH4, CR1, TATDN1, HLA-A, PURA, GTF2B, GARS1,
CADM3, SLC19A2, OSBPL1A, BMAL2, ALDH1L2, CMPK2, IBA57, HLA-B, GRP, DNA2, FOXJ3, HES4, NANOG, NLRP2, GZMM, UCN2, APTX, DNASE1L2, MAP4K1, OAZ3, SSBP3, QTRT2, IDE, SNRNP200, ASPG,
CDIPT, TRIAP1, LYZ, POLR2C, TOP2B, SPHK2, CDS2, CDC42, PCDH19, RPL35, CCL19, B4GALNT2, PITPNM1, PITPNC1, RAB13, CFC1, SPATA21, TRMT61A, PPM1L, SH2D5, GRIP2, NMT1, RDH14, RCSD1, PPP1R9A,
ZBTB16, MAP4K2, DENND1C, CD247, GBF1, SEPTIN9, TKT, SMC5, GOLPH3L, PRAMEF12, KCNAB2, BCKDHA, SENP3, TRAT1, CP, PMM1, PIP5K1C, MRPL3, ACER3, NIT2, FBXL15, SRRM2, MOB1B, TMEM14C, L2HGDH,
ERVW-1, TBCCD1, SPAG11A, HLA-DRB4, CSNK1G3, ELK4, ASMT, PTK2B, HSPA14, ACADSB, STARD3, SPAG11B, RNMT, MCM3AP, MOB1A, HCRT, FDFT1, ACADL, ATG4D, TRIM63, HSD17B1, EIF4G2, AADACL3, CYB5R5, ACADM,
MRRF, SPHK1, CDK12, PSMB4, INPPL1, CAMK2N2, SOD1, PLEKHB1, PDC, ONECUT3, CERS1, CETN1, PLIN5, TUSC2, LACTB, RASSF1, RAPSN, HMOX2, AURKAIP1, MIOX, PCLAF, CCDC40, KIR2DS4, LCMT2, GBE1,
KEAP1, CCN1, LARGE2, NKX2-5, SLC35F6, DAP, FTCD, SLC16A3, CIB1, CEBPZ, PGRMC1, THYN1, RPL37, YJU2B, GYPA, RIPK4, TMEM126B, HOPX, SFMBT1, SLC29A3, SLC9A1, RAD51, LAD1, RPS27L, PDPN,
TRPV1, HESX1, LMX1B, PRKCI, ZBTB10, MPC2, MPC1, SLC25A44, SLC25A45, SLC25A46, SIAH3, SLC22A1, TCN2, LMNA, WRN, KRTAP1-1, OR1L6, PIGY, NIT1, MYL11, ATP9B, SLC2A4, MYPOP, GATM, RAD50,
TMEM14A, GFM2, TRIM55, FRY, GH2, CSHL1, POLR2A, SLC25A28, HSD17B6, TOMM40L, UBE2K, ATP5MJ, TSPAN1, DNMT3A, RPL31, CARTPT, EPHA2, ZNF205, SMS, MLXIP, HNMT, NIPSNAP2, MIRLET7B, RPS29, APEX1,
TERF2, CRK, THEM4, SMOX, PYM1, CPA6, SLC46A1, HADHB, NR3C2, GSTO1, LGALS13, FXYD3, PPP3CA, SPTLC2, NOC2L, CD1D, PPP2R5E, TRH, RPS27, RPL24, MYL12B, PAEP, CD99, THBS3, RNF185,
ARMCX3, TSR1, DTNB, RCAN1, JDP2, AIRE, RPL27, PTDSS1, CPB1, REL, NBL1, PGAM1, SH3GLB1, CYP27A1, FGF19, MBTPS1, RCC1, TYRO3, SMG1, CSNK1A1, CIAPIN1, PRUNE2, TJP1, FOLR1, ATG4C,
DDX52, KCNIP3, MTSS1, TBX3, SP100, VAV1, PROS1, PLVAP, JUP, OSBPL2, TYRL, GDAP1L1, PITPNM2, EIF3G, PNMA1, GHITM, TACSTD2, PCDH17, KLHL20, GPD1L, CPLX1, PLK1, ELAVL3, KLRK1, ELK1,
RNF112, MRPS2, KRT3, RAB6B, TRAC, CD8A, NDUFAB1, HYLS1, CTTN, SERPINB6, RPS18P12, PIGK, STARD7, MTNR1A, RPL14, SFXN4, MCUR1, IQGAP1, HUWE1, RPS18, SEMA4B, GUCA1A, CLNK, DFFA, RPL12,
ADNP, CADM4, TRAK1, DCPS, LAT, COL15A1, PLEK, NUDT16, ETFB, AOC2, COL6A3, TICAM2, ALDH3A2, TMSB4X, SPR, ANO7, ITGA3, GNAL, LDHAL6B, CLCF1, FUNDC1, HNRNPM, SAT1, RAB35, FSD1,
MAP2K1, HSD17B1P1, SQLE, RAPH1, TAS1R3, NLN, FAM162A, CAND2, CERS6, COL18A1, OCLN, UNK, PITRM1, BCL2A1, PRPS1L1, INSM1, DUS1L, DICER1, OSBPL10, IPO11, IK, IPPK, FGD4, EI24, GPT,
TMEM65, NUP88, POLR1D, CD2AP, GTF3A, JAML, PRMT1, RAB1A, PHF20, QTRT1, MESD, GALNT2, CD300LF, SLC31A1, NECTIN2, LHFPL5, NIPSNAP1, NUDT10, AURKB, SOCS7, APLP1, CNTN2, ANXA2, RASA1, CLK1,
DCX, RGMA, PTBP3, OGT, VGF, LIMS2, VIPR1, IGF2BP3, CD151, CD200, SLC75A1, IMPACT, PON2, ZFTRAF1, NANS, TOP2A, GGT2P, DSP, BBS1, EPGN, LIMS3, MON1A, MGARP, SHC1, DHX40,
HEPACAM, PLCH2, TAMALIN, LETMD1, ALDOA, TAF1, OSBP2, PAOX, NR0B1, ECSIT, PTH2R, ZNF629, ZNF569, ZNF763, ZNF501, DMPK, PLIN1, FKBP4, ZNF44, CERS5, REV1, BBS9, COX7B, WDR11, BCL6B,
MSMB, ZFPM1, UGT1A3, XIRP1, EPHA1, LOXL1, APLP2, PGD, CYP17A1, P4HB, CPB2, ABCB5, ALDH5A1, TNFSF13B, PPP2R2B, PXN, SESN3, PLIN2, ZNF436, SEBOX, CYBA, CABS1, COL4A1, CD79A, TNC,
XPO4, RETREG1, OSBPL8, CRTC3, RPA1, EIF2A, HTR6, SELL, POLR2G, NPM1, MAP2K3, CCNB2, UGT1A7, PLEKHA1, FGFRL1, TPO, UQCC3, RPL18, DMRTA1, HSPA8, UGT1A10, NFATC2IP, UGT1A4, UGT1A8, UGT1A5,
SHANK2, ATAD3B, CHRM2, MEF2A, RPS6, CELF2, CGA, CHRND, GRK4, DYNLT4, ADRA2A, PCSK7, DAPP1, PALM, PCTP, TNS3, ILK, MAP3K11, MRPL49, UGT1A9, SAMHD1, SIAE, FYN, E2F1, BRWD1,
CYP27B1, EPCAM, GTPBP6, CGN, CYB5R2, HLA-E, PER2, RPL3, CTF1, GSX2, ADCY2, PRICKLE2, XIRP2, RPL7, ILF2, INPP5J, IPO8, CHRM3, AASS, ATCAY, IL31, SMARCAD1, GRHPR, CUX2, CETN2,
CRP, NUDT5, RMDN3, MMACHC, DDX19B, ATP5MC2, ANO6, TRIT1, AP1G1, ATP5MC1, BCO2, FTO, TARDBP, LCN1, CYB5R1, HRH2, AGXT, STX4, WHAMM, SLC37A1, VASP, IGHV4-39, LILRB1, TNFRSF14, TNFAIP2,
UGP2, GJC3, PPIC, HSPA1L, CALD1, H2AC20, H2AC18, H2AC19, TRPA1, MTFR1, CASQ1, SAG, PGK2, HAP1, FBXO11, CXADR, AK7, CASQ2, ACKR5, WSB1, GSTZ1, DOCK11, NDUFB10, CAPN2, LDHC,
HLA-F, HCG4P11, ULBP2, MARCO, DAPK1, DNLZ, SEPTIN4, EEF2, PLAU, MMUT, TNPO2, ALKBH1, CLPX, CYGB, MPG, PDE2A, UBE2N, FBXO44, PCCB, TARS2, UGT1A1, HMGCL, RNF43, MADD, CD2,
TXNRD2, LINS1, RPS6KA1, CCR5, CLCA4, ICAM4, TAL1, P2RX7, BHMT, CISH, RNF5, MFRP, CAPN13, GSN, P2RX2, JMY, FDPS, PZP, MID2, ENPEP, SLC25A17, IRX2-DT, MVP, ATG10, NAV1,
ARHGEF28, PEPD, COX6A2, SACK1H, CLDN5, RBM23, LILRP1, NTM, COTL1, VAMP1, QARS, FOSL2, ENTPD2, MMP10, FUT4, EPHX2, NUAK1, MPP3, CD200R1, AVP, NMNAT3, SKA1, ECHS1, KLHL2, ENTPD5,
DCTD, KLRC2, STAU2, GALT, IGHV3-9, ADRB3, TES, PTPRM, CLCA2, MMP11, CA6, AOC3, PRKAA1, LIPT1, PIGL, IGHV5-51, SLC25A30, UPRT, DDX46, PGC, SND1, PIDD1, PIK3CG, RPS10, PTGDR,
PHACTR1, PIN4, IL32, RDH11, BTF3, PRICKLE1, SLC6A7, CAPN10, NCKAP1, USP15, DNAJA2, NPHS1, GRIN3A, NUAK2, CD63, IRS2, MOAP1, COQ8A, RERE, RALBP1, APEH, THOP1, FSTL1, NAMPT, HACD3,
SYNJ2, LIAS, ARHGAP6, RBMS1, KPTN, CALR, UBC, CAD, C20orf144, CD69, WARS1, CLCA1, SLC16A8, FNDC3A, KCNK9, NXN, CYP11B1
